Organism: Macaca mulatta
Source: Gene Ontology annotations
Aspect: molecular function
Evidence codes: IBA biological aspect of ancestor; IEA electronic annotation

Genes annotated directly (3):
- EGFR: enables, IBA
- SHC1 (SHC adaptor protein 1): enables, IEA
- SEC61B (SEC61 translocon subunit beta): enables, IEA

GO term: epidermal growth factor binding
Binding to epidermal growth factor.
Identifier: GO:0048408
Synonyms: EGF binding
Parent terms: is a growth factor binding; is a hormone binding
